Organism: Homo sapiens
Source: ChEA3 tissue library, adipose
Content: genes co-expressed with the factor in samples of this tissue

Co-expressed genes (300):
DNM1P34, GRM2, PRR30, U82695.5, MUC3A, NAT16, NCAN, RP11-1023L17.2, AC009299.4, MUC12, RP11-432M8.5, SLC22A8, CACNA1F, AC069513.1, ALG3P1, TBX6, C19orf84, AMHR2, RP11-483E23.2, MPIG6B, ERVW-2, SLC17A7, RP11-404K5.2, GOLGA6L1, VAX1,
APOC2, MUC17, SDR42E2, DNM1P31, FOXI2, RP11-989E6.11, RP11-1379J22.7, GOLGA6D, CARMIL3, ASIC4, KLK4, EMX1, HTR3C, LMX1B, MUC4, TFAP2D, GPR179, OTOG, ZDHHC22, KRT42P, ITIH6, KLK3, IGFN1, CALB1, GRM4,
C3P1, CYP2F1, PRR20C, KIR3DL2, DIPK1C, KRTAP10-10, PLA2G2F, RP11-823P9.3, PGLYRP2, REXO1L1P, FAM169BP, FOXP3, GOLGA6L7, KRTAP10-11, GAB4, OPTC, AVPR1B, TMEM91, TLX1, MUC6, LL0XNC01-16G2.1, KCNJ9, KLK14, CFAP99, MYO1A,
RP11-24M17.5, RP11-240B13.2, ISLR2, GOLGA6L2, SCGB3A2, C13orf42, DPYSL5, GABRQ, KRT9, FGD5P1, LBX1, GFY, PRR36, U82671.8, RP11-216N14.5, DAO, ZIC3, PNMA5, GOLGA6L17P, SPATA31A7, OR1M1, SPATA31B1P, GOLGA8G, GABRP, FGF22,
CYP2A13, JPH4, HAP1, MFRP, ABHD12B, KLK15, GPR55, GGT2P, CATSPERG, CPNE6, RP1L1, DBF4B, ST8SIA2, C10orf71, USP17L11, ZAN, LLNLR-304A6.2, HTR6, SLC12A3, LHFPL4, FAM178B, PRR21, KNCN, MUC2, CABP2,
KIR3DL3, SRRM1P3, ATP6V0CP1, DNAJB8, TNFRSF13B, GSX1, CGB7, PRRT1, RP11-98J23.1, SCN2B, DUOX2, POM121L6P, AC105339.1, AL356289.1, CT476828.21, CT476828.5, RP11-566K19.12, REXO1L6P, TMEM179, KCNH4, SLIT1, RP11-797H7.1, ZNF859P, MUCL3, DMBX1,
ZDHHC14, ODAD1, SPACA6, NADSYN1, MYOZ3, POM121L3P, MROH7, ZFHX2, SCRT2, HMGB1P39, ERICH4, HHLA1, KLHL40, HOXB1, TMPRSS6, USP17L23, RTP5, OR6D1P, GGT3P, KLK2, PROM2, DDX11L16, RP3-407E4.3, COX6B2, GNG13,
CYP2A7P1, AQP6, RTBDN, KCNC1, AC026369.1, CHRNA4, RP11-147B8.4, SFTPB, FOXB1, SLC6A7, SPANXN1, TTLL2, ABC13-47488600E17.1, CUX2, HTR1A, ACTL11P, TUBB4A, GOLGA6L6, LRRC3, GOLGA6L22, AC018865.5, CACNA1B, MROH3P, PAX2, RP11-104H15.12,
FUT3, SAXO5, KRTAP10-5, MUC5AC, PLK5, SLC22A7, CRX, C16orf96, CCER2, DNAH2, MAGIX, SLC23A1, MAST1, BSND, PPP2R2C, SLC6A3, CAPN12, SPMAP2, SLC5A5, MAPK4, CFAP74, POU2AF1, TTC9B, EPHA8, SDK2,
RP11-342M3.2, CCDC27, CDHR4, OPN1MW, KCNA7, RP11-794P6.2, SLC6A11, GFI1B, B3GALT5, DISP3, LRRK1, SLC26A10P, STRC, FBN3, HHLA2, AC139712.2, SPATA31A1, FOXG1, MTND5P1, GPR26, KEL, PRSS45P, CHRNB4, IL9RP2, CAPN13,
LRTOMT, AGBL4, PNCK, CARMIL2, POU5F1, CACNG8, TMEM235, ACTL6B, HTR1E, SRRM4, FAM180B, KLF2P2, SSX2, SSX5, LRTM2, PLEKHD1, CAPS, MPL, RASGEF1A, FAM221B, GRID2IP, HRG, RP11-114H24.2, PALM3, RP11-798K23.3,
MUC5B, RP11-382D8.5, NUTM2HP, ZNF556, RDH8, NOS1, RP11-395L14.13, MAS1, GPR148, NPAP1P6, RILPL2, KLK12, NUTM1, PCSK5, ZNF620, CA5A, SSX4, SSX4B, OPN1MW3, LDHBP1, PAQR6, SIAH3, TPRX1, CROCC2, CYP8B1

Transcription factor: SP7 (Sp7 transcription factor)
